Gene set: HFI1
Species: Saccharomyces cerevisiae
Database: YeastEnrichr library PPI Hubs BioGRID 2018
Set type: interaction partners of the named gene

Genes (76):
HOG1, SGF29, SPT21, SIN4, ASF1, SSA2, TAF8, EFT1, TAF5, ADA2, ATP1, SPT3, TDH3, IRE1, RPS30B, VMA2, UBP8, SGF11, SPT7, MRL1, TAF10, RPA34, TRA1, FET4, MPT5,
CRM1, IL1A, LCD1, UBA4, SPT10, SGF73, SPT20, SSA3, CLU1, CDC19, TAF9, TAF6, RCK1, SPS1, GDH3, TEF2, SSB1, RPL2A, GCN5, PGK1, ADH1, IME2, THI20, ENO2, TAF12,
PDC1, SPT8, SWI5, CIT1, DHH1, IDH1, YAP1, NGG1, SSB2, RPL14A, NUT1, MOT1, SUS1, SPT15, HSP60, FMP40, HAL9, SSA1, CCR4, HFI1, DIT1, ECM22, CHD1, CDC16, MEC1,
NIP1
